# small nucleolar ribonucleoprotein complex assembly

Organism: Homo sapiens
Source: Harmonizome dataset GO Biological Process Annotations 2025
Set type: biological process
Association: gene-biological process associations from curated gene annotations
Measurement: association by literature curation

The aggregation, arrangement and bonding together of proteins and a snoRNA to form a small nucleolar ribonucleoprotein (snoRNP) complex. (Gene Ontology, GO_0000491)

Genes (11):
PIH1D1, RUVBL2, NOPCHAP1, ZNHIT3, ZNHIT6, TAF9, SHQ1, RUVBL1, NUFIP1, NAF1, PIH1D2

Link: http://amigo.geneontology.org/amigo/term/GO:0000491
